microchaeta
Drosophila melanogaster, Alliance of Genome Resources curated wild-type expression

A sensillum of the adult whose external sensory structure is a hair or short thin bristle.

Identifier: FBbt:00005182
Parent terms: is a mechanosensory chaeta; is a adult sensillum
Child terms with annotated genes: interommatidial bristle (13); prothoracic tarsal bristle (5); mesothoracic tarsal bristle (1); antennal segment 2 microchaeta (1); metathoracic tarsal bristle (2)

Genes expressed here (10):
- ct (cut): (pupal stage P6, immunohistochemistry) PMID:8330519
- Delta (delta): (prepupal stage, immunohistochemistry) PMID:9178257
- E(spl)mgamma-HLH (Enhancer of split mgamma, helix-loop-helix): (pupal stage P6, in situ reporter) PMID:10452845
- msi (musashi): (pupal stage, in situ reporter) PMID:8043282
- nompC (no mechanoreceptor potential C): (pharate adult stage, RNA in situ) PMID:10744543
- sd (scalloped): (adult stage, RNA in situ) PMID:1547938; (adult stage, in situ reporter) PMID:1547938
- Sox15 (Sox box protein 15): (pupal stage P6, RNA in situ) PMID:19232522; (pupal stage P5(ii), RNA in situ) PMID:19232522
- Su(H) (Suppressor of Hairless): (pupal stage P6, RNA in situ) PMID:19232522; (pupal stage P5(ii), RNA in situ) PMID:19232522
- twf (twinfilin): (pupal stage P6, immunohistochemistry) PMID:11724820
- y (yellow): (embryonic stage 16, protein expression) PMID:1465112

Further genes annotated to more specific terms (18):
bbg cindr Dlip3 dsx ft Ir52a Ir52c Ir52d Ir56d mir-263b mir-bft onecut shg spi ss stan Torsin Trl
